ZBTB45 (Homo sapiens): relations recorded in curated interaction databases

ZBTB45 interacts with BACH2 (BioGRID) [PMID 33961781]; BAG4 (IntAct/BioGRID) [PMID 32296183]; HNF4A (BIND) [PMID 14988562]; MED31 (IntAct/BioGRID/HPRD) [PMID 16169070]; NOTCH2 (BioGRID) [PMID 33961781]; ONECUT1 (BIND) [PMID 14988562]; ZBTB7A (IntAct/DIP) [PMID 26816381]; ZNF131 (BioGRID) [PMID 26841866].